Organism: Canis lupus familiaris
Source: Gene Ontology annotations
Aspect: cellular component
Evidence codes: IBA biological aspect of ancestor; IEA electronic annotation

Genes annotated directly: is active in, IBA (9):
GABRE GABRA4 GABRA3 GABRA1 GABRG3 GABRG2 GABRA5 GABRA2 GABRG1

Genes annotated directly: located in, IEA (6):
KCNC1, KCNC3, KCNC4, LAMP5, SGCE, TRPC2

Genes annotated directly: is active in, IBA | located in, IEA (4):
AKAP5, DAGLA, KCNB1, KCNC2

Further genes annotated to more specific terms (10):
SHISA7 SHISA9 SHISA6 GRIA1 SHISA8 CLCN2 TRPV1 ICAM5 GPER1 ATP6AP2

GO term: dendrite membrane
The portion of the plasma membrane surrounding a dendrite.
Identifier: GO:0032590
Parent terms: is a neuron projection membrane; part of dendrite
Child terms with annotated genes: dendritic spine membrane (11)
